Gene list: rickets(DOID:10609)
Species: Caenorhabditis elegans
Database: WormEnrichr library Human Diseases from WormBase 2018
Set type: genes linked to a human disease

Genes (26):
daf-9, cyp-33A1, cyp-44A1, cyp-33B1, cyp-33C3, cyp-33C9, cyp-33C8, cyp-33D1, cyp-14A2, cyp-33E1, cyp-36A1, cyp-33C12, cyp-33C6, cyp-14A4, cyp-33D3, cyp-33C11, cyp-14A5, cyp-14A3, cyp-33C7, cyp-23A1, cyp-33C2, cyp-33C5, cyp-33C4, cyp-33E2, cyp-33C1,
cyp-14A1
